protein serine kinase activity
Canis lupus familiaris, Gene Ontology annotations

Catalysis of the reactions: ATP + protein serine = ADP + protein serine phosphate.

Identifier: GO:0106310
Synonyms: protein-serine kinase activity
Parent terms: is a protein kinase activity
Aspect: molecular function
Evidence codes: IEA electronic annotation; ISS sequence or structural similarity

Genes annotated directly (3):
- PRKACA (protein kinase cAMP-activated catalytic subunit alpha): enables, IEA; ISS
- AURKA (aurora kinase A): enables, ISS
- PRKCD (protein kinase C delta): enables, IEA; ISS

Genes annotated directly: enables, IEA (23):
- DYRK1A (dual specificity tyrosine phosphorylation regulated kinase 1A)
- DSTYK (dual serine/threonine and tyrosine protein kinase)
- MASTL (microtubule associated serine/threonine kinase like)
- PINK1 (PTEN induced kinase 1)
- CSNK2A1 (casein kinase 2 alpha 1)
- CHEK2 (checkpoint kinase 2)
- PIK3CG (phosphatidylinositol-4,5-bisphosphate 3-kinase catalytic subunit gamma)
- PRKD2 (protein kinase D2)
- PRKG2 (protein kinase cGMP-dependent 2)
- MAPK9 (mitogen-activated protein kinase 9)
- MARK2 (microtubule affinity regulating kinase 2)
- LOC119881670 (serine/threonine-protein kinase pim-1-like)
- PIM3 (Pim-3 proto-oncogene, serine/threonine kinase)
- STK11 (serine/threonine kinase 11)
- PIM2 (Pim-2 proto-oncogene, serine/threonine kinase)
- MAPK8 (mitogen-activated protein kinase 8)
- MAPK14 (mitogen-activated protein kinase 14)
- PLK1 (polo like kinase 1)
- CSNK2A2 (casein kinase 2 alpha 2)
- PIK3CB (phosphatidylinositol-4,5-bisphosphate 3-kinase catalytic subunit beta)
- GSK3B (glycogen synthase kinase 3 beta)
- MAPK10 (mitogen-activated protein kinase 10)
- GSK3A (glycogen synthase kinase 3 alpha)

Genes annotated directly: enables, ISS; IEA (4):
MAP2K2, NLK, NME1, PRKDC
